Organism: Candida albicans SC5314
Source: Gene Ontology annotations
Aspect: biological process
Evidence codes: IBA biological aspect of ancestor

Genes annotated directly: involved in, IBA (4):
- CAALFM_C209590CA (Cu/Pi carrier)
- CAALFM_C603390WA (uncharacterized protein)
- MIR1 (Mir1p)
- PHO89 (Pho89p)

GO term: phosphate ion transmembrane transport
The process in which a phosphate is transported across a membrane.
Identifier: GO:0035435
Synonyms: phosphate ion membrane transport
Parent terms: is a phosphate ion transport; is a transmembrane transport
Child terms with annotated genes: mitochondrial phosphate ion transmembrane transport (2)
